# tRNA wobble uridine modification (GO:0002098)

Organism: Danio rerio
Source: FishEnrichr library GO Biological Process 2018
Set type: genes annotated to a Gene Ontology biological process

Genes (10):
trmu gtpbp3 alkbh8 mto1 elp3 mocs3 ctu1 ctu2 trmt9b dph3
